Organism: Dictyostelium discoideum
Source: Gene Ontology annotations
Aspect: biological process
Evidence codes: IBA biological aspect of ancestor

Genes annotated directly (3):
- DDB_G0274275 (hypothetical protein): involved in, IBA
- DDB_G0276977 (hypothetical protein): involved in, IBA
- DDB_G0283099 (HEAT repeat-containing protein): involved in, IBA

GO term: replication-born double-strand break repair via sister chromatid exchange
The repair of a replication-born double-strand DNA break in which the DNA molecule is repaired using the homologous sequence of the sister chromatid which serves as a template to repair the breaks.
Identifier: GO:1990414
Synonyms: replication-born DSB repair by SCE
Parent terms: is a double-strand break repair via homologous recombination
